NF1 (Homo sapiens): relations recorded in curated interaction databases

NF1 interacts with AGAP1 (IntAct/BioGRID) [PMID 27173435]; AKT1 (BioGRID) [PMID 28205554]; ANKRD34A (IntAct/BioGRID) [PMID 27173435]; APP (IntAct/BioGRID/HPRD) [PMID 16374483]; BIRC3 (BioGRID) [PMID 30948266]; C19orf38 (BioGRID) [PMID 33961781]; C3orf18 (BioGRID) [PMID 33961781]; CA14 (IntAct/BioGRID) [PMID 26186194, 28514442, 33961781]; CAMK2B (BioGRID) [PMID 36736316]; CAMK2D (BioGRID) [PMID 36736316]; CAMK2G (BioGRID) [PMID 36736316]; CAMSAP2 (IntAct/BioGRID) [PMID 27173435]; CASK (HPRD) [PMID 11356864]; CAV1 (BioGRID) [PMID 16405917]; CBY1 (IntAct/BioGRID) [PMID 27173435]; CCDC8 (BioGRID) [PMID 24711643]; CCNF (BioGRID) [PMID 36114006]; CD226 (BioGRID) [PMID 33961781]; CD274 (BioGRID) [PMID 26186194]; CD79B (IntAct/BioGRID) [PMID 28514442, 33961781]; CD80 (BioGRID) [PMID 33961781]; CDC25B (IntAct/BioGRID) [PMID 27173435]; CDC25C (IntAct/BioGRID) [PMID 27173435]; CDC42 (BioGRID) [PMID 31871319]; CDC5L (IntAct/BioGRID) [PMID 20467437].
NF1 interacts with CDHR2 (BioGRID) [PMID 33961781]; CDK16 (IntAct/BioGRID) [PMID 27173435]; CGN (IntAct/BioGRID) [PMID 27173435]; CLK1 (BioGRID) [PMID 26167880]; CTDP1 (IntAct/BioGRID) [PMID 31240132]; DCLK1 (IntAct/BioGRID) [PMID 27173435]; DDRGK1 (BioGRID) [PMID 32807901]; DENND1A (IntAct/BioGRID) [PMID 27173435]; DENND4A (IntAct/BioGRID) [PMID 27173435]; DENND4C (IntAct/BioGRID) [PMID 27173435]; DGCR2 (BioGRID) [PMID 33961781]; DNAJC7 (HPRD) [PMID 8836031]; DYNC1H1 (IntAct) [PMID 23583712]; DYRK1A (BioGRID) [PMID 31024071]; EFNA4 (BioGRID) [PMID 33961781]; EFNB1 (BioGRID) [PMID 33961781]; EFNB2 (BioGRID) [PMID 26186194]; EFS (IntAct/BioGRID) [PMID 21653829]; EGFR (BioGRID) [PMID 25754235, 28065597]; EIF4E2 (IntAct/BioGRID) [PMID 27173435]; EPHA1 (IntAct/BioGRID) [PMID 28514442, 33961781]; EPHA2 (BioGRID) [PMID 28205554]; ESR2 (BioGRID) [PMID 29509190]; EVI2A (BioGRID) [PMID 33961781]; EZH2 (BioGRID) [PMID 36517590].
NF1 interacts with F12 (BioGRID) [PMID 30705246]; FAF2 (BioGRID) [PMID 20160012, 26186194]; FAM110B (IntAct/BioGRID) [PMID 27173435]; FAM174A (IntAct/BioGRID) [PMID 28514442, 33961781]; FAM234A (BioGRID) [PMID 33961781]; FAM53C (IntAct/BioGRID) [PMID 27173435]; FLOT1 (BioGRID) [PMID 34079125]; GAB2 (IntAct/BioGRID) [PMID 27173435]; GIGYF1 (IntAct/BioGRID) [PMID 27173435]; GIGYF2 (IntAct/BioGRID) [PMID 27173435]; GRIN1 (HPRD) [PMID 10862698]; GRIN2D (HPRD) [PMID 10862698]; GYPA (BioGRID) [PMID 33961781]; HCST (BioGRID) [PMID 33961781]; HDAC1 (HPRD) [PMID 11896613]; HDAC4 (IntAct/BioGRID) [PMID 27173435]; HLA-DPA1 (BioGRID) [PMID 26186194]; HRAS (IntAct/BioGRID/HPRD) [PMID 8628317, 26635368, 30194290, 30639242, 30655611]; HTR6 (BioGRID) [PMID 23027611, 27791021]; IL2RA (BioGRID) [PMID 33961781]; INPP5E (IntAct/BioGRID) [PMID 27173435]; KCTD3 (IntAct/BioGRID) [PMID 27173435]; KIF13B (IntAct/BioGRID) [PMID 27173435]; KIF14 (BioGRID) [PMID 31586073]; KIF1C (IntAct/BioGRID) [PMID 27173435].
NF1 interacts with KRAS (IntAct/BioGRID) [PMID 30194290, 30639242, 34079125]; KSR1 (IntAct/BioGRID) [PMID 27173435]; LCK (IntAct/BioGRID) [PMID 31980649, 34079125]; LIMA1 (IntAct/BioGRID) [PMID 27173435]; LIMK2 (BioGRID) [PMID 23082153]; LPIN3 (IntAct/BioGRID) [PMID 27173435]; LRFN1 (IntAct/BioGRID) [PMID 27173435]; LRRC25 (BioGRID) [PMID 33961781]; LYN (BioGRID) [PMID 34079125]; LZTR1 (BioGRID) [PMID 30442766]; MAGI1 (IntAct/BioGRID) [PMID 27173435]; MAP2K3 (BioGRID) [PMID 28205554]; MAP3K21 (IntAct/BioGRID) [PMID 27173435]; MAPKAP1 (IntAct/BioGRID) [PMID 27173435]; MAST3 (IntAct/BioGRID) [PMID 27173435]; MIF (BioGRID) [PMID 35271311]; MKI67 (IntAct/BioGRID) [PMID 26949251]; MYC (BioGRID) [PMID 29467282]; NADK (IntAct/BioGRID) [PMID 27173435]; NAV1 (IntAct/BioGRID) [PMID 27173435]; NOLC1 (IntAct/BioGRID) [PMID 30021884]; NOSIP (BioGRID) [PMID 26344197]; NR3C1 (BioGRID) [PMID 31182584]; NRAS (IntAct/BioGRID) [PMID 7499408, 30194290]; NSFL1C (BioGRID) [PMID 22105171].
NF1 interacts with NXF1 (BioGRID) [PMID 22658674]; OPALIN (BioGRID) [PMID 33961781]; OSBPL6 (IntAct/BioGRID) [PMID 27173435]; P4HA3 (IntAct/BioGRID) [PMID 28514442, 33961781]; PFN1 (BioGRID) [PMID 34079125]; PHLDB2 (IntAct/BioGRID) [PMID 27173435]; PLEKHA7 (IntAct/BioGRID) [PMID 27173435]; PML (IntAct/BioGRID) [PMID 22293200]; POLR2A (BioGRID) [PMID 15999204]; PPM1H (IntAct/BioGRID) [PMID 27173435]; PRC1 (BioGRID) [PMID 31586073]; PTGES2 (BioGRID) [PMID 33961781]; PTPN13 (IntAct/BioGRID) [PMID 27173435]; PTPN14 (IntAct/BioGRID) [PMID 27173435]; RAC1 (BioGRID) [PMID 31871319]; RAC3 (BioGRID) [PMID 31871319]; RAF1 (BioGRID) [PMID 28205554]; RALGPS2 (IntAct/BioGRID) [PMID 27173435]; RASAL2 (IntAct/BioGRID) [PMID 27173435]; RB1 (HPRD) [PMID 11896613]; RHOA (BioGRID) [PMID 31871319]; RHOB (BioGRID) [PMID 34079125]; RHOJ (BioGRID) [PMID 31871319]; RHOQ (BioGRID) [PMID 31871319]; RPS6KA6 (IntAct/BioGRID) [PMID 32707033].
NF1 interacts with RTKN (IntAct/BioGRID) [PMID 27173435]; SCN3B (IntAct/BioGRID) [PMID 28514442, 33961781]; SDC2 (IntAct/BioGRID/HPRD) [PMID 11356864]; SDC3 (HPRD) [PMID 11356864]; SEMA4C (BioGRID) [PMID 33961781]; SFN (IntAct) [PMID 36931259]; SH3PXD2A (IntAct/BioGRID) [PMID 27173435]; SH3RF3 (IntAct/BioGRID) [PMID 27173435]; SIGLECL1 (IntAct/BioGRID) [PMID 28514442, 33961781]; SIPA1L1 (IntAct/BioGRID) [PMID 27173435]; SIRT6 (BioGRID) [PMID 34244565]; SIRT7 (BioGRID) [PMID 22586326]; SLAMF1 (BioGRID) [PMID 26186194]; SMARCA4 (BioGRID) [PMID 15999204]; SOX4 (BioGRID) [PMID 28205554]; SP1 (HPRD) [PMID 11896613]; SPRED1 (IntAct/BioGRID) [PMID 26635368, 27313208]; SRGAP2 (IntAct/BioGRID) [PMID 27173435]; SRSF12 (IntAct/BioGRID) [PMID 27173435]; STARD13 (IntAct/BioGRID) [PMID 27173435]; SUMO1 (IntAct) [PMID 17036045]; SYDE1 (IntAct/BioGRID) [PMID 27173435]; TACSTD2 (BioGRID) [PMID 33961781]; TANC2 (IntAct/BioGRID) [PMID 27173435]; TBPL1 (HPRD) [PMID 15767669].
NF1 interacts with TESK2 (IntAct/BioGRID) [PMID 27173435]; TGOLN2 (BioGRID) [PMID 26186194, 35696571]; TIAM1 (IntAct/BioGRID) [PMID 27173435]; TIRAP (IntAct/BioGRID) [PMID 21903422]; TNFSF13B (IntAct/BioGRID) [PMID 26186194, 28514442, 33961781]; TPST2 (BioGRID) [PMID 33961781]; TRAF6 (BioGRID) [PMID 27507811]; USP21 (IntAct/BioGRID) [PMID 27173435]; VCP (BioGRID) [PMID 22105171]; VIRMA (BioGRID) [PMID 29507755]; VSIG1 (IntAct/BioGRID) [PMID 28514442, 33961781]; VSIG4 (BioGRID) [PMID 26186194]; YWHAB (IntAct/BioGRID) [PMID 24255178, 35271311, 36931259]; YWHAE (IntAct/BioGRID) [PMID 36931259]; YWHAG (IntAct/BioGRID) [PMID 36931259]; YWHAH (IntAct/BioGRID) [PMID 14741381, 28514442, 33961781, 36931259]; YWHAQ (IntAct/BioGRID) [PMID 36931259]; YWHAZ (IntAct/BioGRID) [PMID 36931259]; ZBTB21 (IntAct/BioGRID) [PMID 27173435]; ZNF638 (IntAct/BioGRID) [PMID 27173435]; ZUP1 (BioGRID) [PMID 29576527].